Organism: Homo sapiens
Source: Harmonizome dataset GO Biological Process Annotations 2025
Set type: biological process
Association: gene-biological process associations from curated gene annotations
Measurement: association by literature curation

Genes (7):
- EXOSC9 (exosome component 9)
- EXOSC7 (exosome component 7)
- EXOSC10 (exosome component 10)
- EXOSC3 (exosome component 3)
- EXOSC2 (exosome component 2)
- EXOSC8 (exosome component 8)
- ZCCHC7 (zinc finger CCHC-type containing 7)

Set: nuclear polyadenylation-dependent rRNA catabolic process
The chemical reactions and pathways occurring in the nucleus and resulting in the breakdown of a ribosomal RNA (rRNA) molecule, including RNA fragments released as part of processing the primary transcript into multiple mature rRNA species, initiated by the enzymatic addition of a sequence of adenylyl residues (polyadenylation) at the 3' end the target rRNA. (Gene Ontology, GO_0071035)
Link: http://amigo.geneontology.org/amigo/term/GO:0071035
